microRNA set: positive regulation of receptor-mediated endocytosis involved in cholesterol transport (GO:1905602)
Species: Homo sapiens
Database: miEAA, GO Annotations indirect mature

microRNAs (11):
hsa-miR-615-3p, hsa-miR-1-3p, hsa-miR-9-5p, hsa-miR-92a-3p, hsa-miR-124-3p, hsa-miR-132-3p, hsa-miR-206, hsa-miR-155-5p, hsa-miR-218-5p, hsa-miR-133a-3p, hsa-miR-769-3p
